Relations of Homo sapiens AOC2 in MSigDB transcription factor motif sets, through Pathway Commons

AOC2 has its expression controlled by AR; ESR1; ESRRA; HNF1A; HSF1; LEF1; MEF2A; NR2F2; POU3F2; PPARA; RORA; TBP; ZEB1.